# Schwannomatosis

Organism: Homo sapiens
Source: Enrichr library Rare Diseases AutoRIF Gene Lists
Set type: genes associated with a disease
Resource: https://amp.pharm.mssm.edu/geneshot/

Genes (64):
AKT1, ARID1A, ARID1B, BCR, BORA, C2, C5, C6, CABIN1, CASP1, CD34, CDKN2A, COQ6, CTNNA3, DCAF1, EGFR, FAS, GLI1, GNAQ, GSTT1, HIF1A, HPR, KIT, LATS1, LGALS3,
LZTFL1, LZTR1, MAL, MARCO, MBP, MSC, MSH4, MTOR, NF1, NF2, NGF, NSF, PAK1, PALM, PBRM1, PDPN, PHF10, PKM, POT1, PRKAR1A, PTGS2, RAC1, RB1, RET, RHO,
S100B, SHH, SKI, SLA, SMARCA4, SMARCB1, SMARCE1, SPRED1, SUFU, TAT, TP53, VHL, WT1, WTAP
